Organism: Mus musculus
Source: RegNetwork

Targets (70):
- Nme5 (NME/NM23 family member 5)
- Adcy10 (adenylate cyclase 10)
- Gtf3c3 (general transcription factor IIIC, polypeptide 3)
- Gucy2f (guanylate cyclase 2f)
- Adcy9 (adenylate cyclase 9)
- Pnpt1 (polyribonucleotide nucleotidyltransferase 1)
- Polr2f (polymerase (RNA) II (DNA directed) polypeptide F)
- Nme4 (NME/NM23 nucleoside diphosphate kinase 4)
- Npr2 (natriuretic peptide receptor 2)
- Adcy7 (adenylate cyclase 7)
- Polr3g (polymerase (RNA) III (DNA directed) polypeptide G)
- Gucy1b1 (guanylate cyclase 1, soluble, beta 1)
- Nme6 (NME/NM23 nucleoside diphosphate kinase 6)
- Nme7 (NME/NM23 family member 7)
- Mocs1 (molybdenum cofactor synthesis 1)
- Gch1 (GTP cyclohydrolase 1)
- Gucy2c (guanylate cyclase 2c)
- Adcy1 (adenylate cyclase 1)
- Adcy8 (adenylate cyclase 8)
- Polr2l (polymerase (RNA) II (DNA directed) polypeptide L)
- Adcy5 (adenylate cyclase 5)
- Bdp1 (B double prime 1, subunit of RNA polymerase III transcription initiation factor IIIB)
- Polr3d (polymerase (RNA) III (DNA directed) polypeptide D)
- Gtf3c4 (general transcription factor IIIC, polypeptide 4)
- Snapc1 (small nuclear RNA activating complex, polypeptide 1)
- Nme1 (NME/NM23 nucleoside diphosphate kinase 1)
- Nme3 (NME/NM23 nucleoside diphosphate kinase 3)
- Ctps1 (cytidine 5'-triphosphate synthase 1)
- Tbp (TATA box binding protein)
- Ctps2 (cytidine 5'-triphosphate synthase 2)
- Ssb (small RNA binding exonuclease protection factor La)
- Gucy1a2 (guanylate cyclase 1, soluble, alpha 2)
- Npr1 (natriuretic peptide receptor 1)
- Zfp143 (zinc finger protein 143)
- Pkm (pyruvate kinase, muscle)
- Gtf3c1 (general transcription factor III C 1)
- Polr3b (polymerase (RNA) III (DNA directed) polypeptide B)
- Lzts1 (leucine zipper, putative tumor suppressor 1)
- Nudt2 (nudix hydrolase 2)
- Adcy6 (adenylate cyclase 6)
- Itpa (inosine triphosphatase (nucleoside triphosphate pyrophosphatase))
- Ak3 (adenylate kinase 3)
- Entpd1 (ectonucleoside triphosphate diphosphohydrolase 1)
- Ntpcr (nucleoside-triphosphatase, cancer-related)
- Polr3f (polymerase (RNA) III (DNA directed) polypeptide F)
- Adcy2 (adenylate cyclase 2)
- Pklr (pyruvate kinase liver and red blood cell)
- Adcy4 (adenylate cyclase 4)
- Brf1 (BRF1, RNA polymerase III transcription initiation factor 90 kDa subunit)
- Polr2k (polymerase (RNA) II (DNA directed) polypeptide K)
- Nfib (nuclear factor I/B)
- Gucy2d (guanylate cyclase 2d)
- Entpd2 (ectonucleoside triphosphate diphosphohydrolase 2)
- Gucy1b2 (guanylate cyclase 1, soluble, beta 2)
- Polr3e (polymerase (RNA) III (DNA directed) polypeptide E)
- Entpd3 (ectonucleoside triphosphate diphosphohydrolase 3)
- Polr2e (polymerase (RNA) II (DNA directed) polypeptide E)
- Brf2 (BRF2, RNA polymerase III transcription initiation factor 50kDa subunit)
- Adcy3 (adenylate cyclase 3)
- Nme2 (NME/NM23 nucleoside diphosphate kinase 2)
- Gucy1a1 (guanylate cyclase 1, soluble, alpha 1)
- Gucy2e (guanylate cyclase 2e)
- Polr3h (polymerase (RNA) III (DNA directed) polypeptide H)
- Polr3a (polymerase (RNA) III (DNA directed) polypeptide A)
- Polr1c (polymerase (RNA) I polypeptide C)
- Snapc3 (small nuclear RNA activating complex, polypeptide 3)
- Snapc2 (small nuclear RNA activating complex, polypeptide 2)
- Polr2h (polymerase (RNA) II (DNA directed) polypeptide H)
- Entpd8 (ectonucleoside triphosphate diphosphohydrolase 8)
- Pcna (proliferating cell nuclear antigen)

Regulator: Polr3k (polymerase (RNA) III (DNA directed) polypeptide K)
